Myo2p-Vac17p-Vac8p transport complex
Aspergillus nidulans FGSC A4, Gene Ontology annotations

A protein complex that is involved in transport of vacuoles to a newly formed daughter cell. In yeast, this complex is composed of Myo2p, Vac17p, and Vac8p.

Identifier: GO:0071563
Parent terms: is a protein-containing complex; part of cytoplasm
Aspect: cellular component
Evidence codes: IEA electronic annotation

Genes annotated directly (1):
- vac8 (protein anchor VAC8): part of, IEA
